Organism: Caenorhabditis elegans
Source: WormBase anatomy annotations

Genes expressed here (53):
- abl-1 (F-actin binding domain-containing protein;Tyrosine-protein kinase;Tyrosine-protein kinase abl-1): WBPaper00050367
- ahr-1 (Aryl hydrocarbon receptor protein 1): WBPaper00013450 | enriched, WBPaper00065841
- ani-1 (Anillin-like protein 1): WBPaper00046615
- arcp-1 (ANK_REP_REGION domain-containing protein): WBPaper00058877 | enriched, WBPaper00061651; WBPaper00065841
- che-2 (WD_REPEATS_REGION domain-containing protein): enriched, WBPaper00065841 | uncertain, WBPaper00003761
- che-3 (Cytoplasmic dynein 2 heavy chain 1): WBPaper00004136 | enriched, WBPaper00065841
- cor-1 (Coronin-like protein cor-1): WBPaper00042520
- cst-1 (Serine/threonine-protein kinase cst-1 37kDa subunit): WBPaper00050583
- cst-2 (Serine/threonine-protein kinase cst-1): WBPaper00050583
- dkf-2 (Serine/threonine-protein kinase dkf-2): WBPaper00035080
- dyf-11 (TRAF3-interacting protein 1): WBPaper00031483 | enriched, WBPaper00065841
- dyf-2 (WD repeat-containing protein dyf-2): WBPaper00028470 | enriched, WBPaper00065841
- dyf-7 (Protein dyf-7): enriched, WBPaper00061340; WBPaper00065841 | uncertain, WBPaper00060888
- eat-4 (Major facilitator superfamily (MFS) profile domain-containing protein;putative vesicular glutamate transporter eat-4): WBPaper00044482; WBPaper00060815
- egl-1 (Programmed cell death activator egl-1): uncertain, WBPaper00057346
- egl-13 (HMG box domain-containing protein;Transcription factor egl-13): WBPaper00042395; WBPaper00044057 | enriched, WBPaper00061651; WBPaper00065841
- egl-2 (Potassium voltage-gated channel protein eag): WBPaper00003771
- F49H12.4 (uncharacterized protein): WBPaper00040955 | enriched, WBPaper00061651; WBPaper00065841
- flp-20 (FMRF-Like Peptide): WBPaper00060815 | enriched, WBPaper00061651
- gcy-25 (Receptor-type guanylate cyclase gcy-25): WBPaper00027174; WBPaper00060815 | enriched, WBPaper00065841
- gcy-32 (Soluble guanylate cyclase gcy-32): WBPaper00002839 | enriched, WBPaper00061651; WBPaper00065841
- gcy-33 (Soluble guanylate cyclase gcy-33;guanylate cyclase): WBPaper00033008 | enriched, WBPaper00061651; WBPaper00065841
- gcy-34 (Soluble guanylate cyclase gcy-34): WBPaper00024211 | enriched, WBPaper00061651; WBPaper00065841
- gcy-35 (Guanylate cyclase domain-containing protein;Soluble guanylate cyclase gcy-35): WBPaper00024211; WBPaper00024217; WBPaper00060815 | enriched, WBPaper00061651; WBPaper00065841
- gcy-36 (Soluble guanylate cyclase gcy-36): WBPaper00024211; WBPaper00024217; WBPaper00060815 | enriched, WBPaper00061651; WBPaper00065841
- gcy-37 (Soluble guanylate cyclase gcy-37): WBPaper00024211 | enriched, WBPaper00061651; WBPaper00065841
- glb-5 (Globin domain-containing protein): WBPaper00032998
- gpa-8 (Guanine nucleotide-binding protein alpha-8 subunit): WBPaper00003465
- grdn-1 (Girdin homolog): WBPaper00060888
- hmr-1 (Cadherin-related hmr-1): WBPaper00060888
- lgc-41 (Ligand-Gated ion Channel): WBPaper00064696
- lin-32 (Protein lin-32): WBPaper00044937 | enriched, WBPaper00061340
- lin-39 (Homeobox protein lin-39): WBPaper00060123; WBPaper00062521 | enriched, WBPaper00061651
- lin-41 (Protein lin-41): WBPaper00061922
- malt-1 (Mucosa-associated lymphoid tissue lymphoma translocation protein 1): WBPaper00059609
- mig-13 (Abnormal cell migration protein 13): WBPaper00042520; WBPaper00059848
- ncx-5 (Sodium/calcium exchanger membrane region domain-containing protein): WBPaper00043925 | enriched, WBPaper00065841
- npr-1 (Neuropeptide receptor npr-1): WBPaper00005512; WBPaper00033058; WBPaper00050713 | enriched, WBPaper00065841
- osm-6 (Intraflagellar transport protein 52 C-terminal domain-containing protein): WBPaper00002980 | enriched, WBPaper00065841
- pdf-2 (Pigment dispersing factor homolog pdf-2): WBPaper00035124
- pdl-1 (Phosphodiesterase delta-like protein): WBPaper00046158 | enriched, WBPaper00061651
- pig-1 (Maternal embryonic leucine zipper kinase): WBPaper00027680
- pitp-1 (DDHD domain-containing protein): WBPaper00060806
- sax-7 (Fibronectin type-III domain-containing protein;Neuroglian): WBPaper00060888
- snf-3 (Sodium- and chloride-dependent betaine transporter): WBPaper00044443
- src-1 (Tyrosine protein-kinase src-1): WBPaper00059848
- srd-10 (Serpentine Receptor, class D (Delta)): uncertain, WBPaper00053510
- srg-14 (Serpentine receptor class gamma-14): WBPaper00053510
- srg-25 (Serpentine receptor class gamma): WBPaper00053510 | enriched, WBPaper00061651; WBPaper00065841
- tax-2 (Cyclic nucleotide-binding domain-containing protein): WBPaper00002584; WBPaper00060815
- tmc-1 (Transmembrane channel-like protein 1): WBPaper00041946
- toe-2 (Target of ERK kinase mpk-1): WBPaper00045422 | enriched, WBPaper00061340
- unc-86 (Transcription factor unc-86): WBPaper00060123; WBPaper00060815 | enriched, WBPaper00061340; WBPaper00061651; WBPaper00065841

Genes expressed here: WBPaper00060815 (4):
arrd-4, lad-2, ocr-2, pdf-1

Genes expressed here: WBPaper00060123 (15):
ceh-100 ceh-20 ceh-21 ceh-30 ceh-38 ceh-39 ceh-41 ceh-44 ceh-48 ceh-58 ceh-74 ceh-82 ceh-88 ceh-89 unc-62

Genes expressed here: enriched, WBPaper00061340 (291):
agr-1, AH9.3, air-1, air-2, apr-1, aqp-6, arrd-1, asp-4, aspm-1, ast-1, atz-1, bath-38, bmk-1, brd-1, bub-1, bub-3, C02B10.3, C03D6.9, C04A11.2, C05G5.5, C06E1.1, C06E7.4, C08F1.10, C08F1.6, C09G4.4,
C16B8.4, C24H12.1, C24H12.2, C27A7.5, C36B1.14, C39B5.2, C39E9.12, C40A11.4, C43D7.8, C46C11.4, C50F4.6, capg-2, cav-1, ccb-2, cdc-25.2, cdk-1, cdk-4, cdl-1, cdt-1, cec-5, cec-8, ced-11, ced-4, ced-8, ceh-31,
ceh-32, ceh-43, ceh-8, ces-2, chaf-1, cht-1, citk-1, citk-2, cks-1, clc-31, clec-113, clec-266, coel-1, col-111, cpf-1, crim-1, csc-1, ctf-18, ctf-8, cutl-20, cutl-29, cya-1, cyb-1, cyb-3, cyd-1,
cye-1, dex-1, div-1, duxl-1, E01G4.5, E02C12.11, ect-2, elof-1, enee-1, epg-8, erh-2, F19B10.1, F19G12.1, F19G12.3, F21D9.11, F22E5.20, F26F4.8, F33H2.3, F40G9.6, F44F1.6, F45E4.6, F48E3.6, F49B2.9, F53H1.4, F54D5.5,
F54E7.9, F58F9.1, fbxb-10, fbxb-100, fbxb-102, fbxb-105, fbxb-111, fbxb-18, fbxb-37, fbxb-41, fbxb-42, fbxb-43, fbxb-44, fbxb-45, fbxb-54, fbxb-65, fbxb-66, fbxb-70, fbxb-8, fbxc-18, fbxc-19, fbxl-2, frm-2, frm-4, fzy-1,
gcna-1, gfi-3, gmn-1, gogo-1, ham-1, hcp-1, hcp-2, hcp-3, hcp-4, hcp-6, her-1, hil-2, hil-3, him-10, his-24, hlh-3, hmg-1.1, hmg-1.2, hmg-6, hrpa-1, hst-2, htz-1, ify-1, igcm-3, igcm-4,
ins-2, ins-3, K02B12.2, K03H1.7, kbp-1, kbp-2, kle-2, klp-19, knl-2, knl-3, lelo-3, lem-3, let-418, let-504, lin-17, lin-35, lin-53, lipl-7, lron-11, M01B12.4, M01D1.12, M03B6.4, M110.9, mab-20, mcm-4,
mcm-7, mdss-1, mel-28, mes-4, mis-12, mix-1, mom-5, mzt-1, ncam-1, ndc-80, nop-1, npp-16, nssp-59, nssp-75, orc-1, orc-3, pcn-1, pif-1, plk-1, pola-1, pold-2, pri-1, pri-2, psf-3, pup-2,
R04A9.7, rab-10, rabr-1, ral-1, rba-1, rfc-3, rfc-4, rif-1.1, rig-5, riok-1, rnr-1, rsa-1, rsa-2, sap-49, sas-5, sas-7, scc-1, sdz-10, sdz-14, sdz-4, sdz-9, sem-5, set-1, sgo-1, shc-2,
ska-3, skpt-1, skr-19, skr-21, sld-5, smc-3, smc-4, smrn-1, smu-2, snr-3, sox-2, spd-2, spdl-1, sptf-1, sto-1, sws-1, swsn-4, swsn-9, T04D1.2, T04H1.5, T05H4.11, T14F9.2, T16A1.10, T23C6.4, T25E12.6,
T27A1.2, tag-342, tba-6, thk-1, tofu-6, top-2, tost-1, tpxl-1, ttc-5, ugt-50, unc-39, unc-61, unc-84, ung-1, vab-3, W04A8.1, wapl-1, wee-1.3, Y17D7C.6, Y17G9B.2, Y23H5A.2, Y27F2A.8, Y37E3.30, Y41D4A.3, Y45G5AM.7,
Y46G5A.8, Y47D3A.1, Y47G6A.31, Y51H4A.1, Y51H7C.15, Y64G10A.7, Y69A2AR.28, Y71F9AL.6, Y71F9AL.7, Y75B8A.18, Y94H6A.3, zen-4, ZK1248.19, ZK930.6, ztf-11, zyg-1

Genes expressed here: enriched, WBPaper00061340; WBPaper00065841 (4):
- cdh-12 (Cadherin domain-containing protein)
- jbts-14 (Transmembrane protein 237 homolog)
- kvs-2 (BTB domain-containing protein)
- tbb-4 (Tubulin beta-4 chain)

Genes expressed here: enriched, WBPaper00061651; WBPaper00065841 (45):
- F58B4.2 (Cytochrome b5 heme-binding domain-containing protein)
- nssp-13 (Neuropeptide-Like Protein)
- arl-13 (ADP-ribosylation factor-like protein 13B)
- C33B4.4 (uncharacterized protein)
- B0205.14 (CX domain-containing protein)
- ZK470.14 (G_PROTEIN_RECEP_F1_2 domain-containing protein)
- dyf-1 (Tetratricopeptide repeat protein 30 homolog)
- cng-1 (Cyclic nucleotide-binding domain-containing protein)
- che-13 (Intraflagellar transport protein che-13)
- T04C12.9 (CX domain-containing protein)
- ZK813.5 (G-protein coupled receptors family 1 profile domain-containing protein)
- ampd-1 (AMP deaminase)
- flp-21 (GLGPRPLRF-amide)
- F58H1.7 (Prohormone-4)
- nssp-45 (uncharacterized protein)
- linc-38 (ncRNA)
- osm-5 (Intraflagellar transport protein 88 homolog)
- bug-1 (EGF-like domain-containing protein)
- tmem-218 (uncharacterized protein)
- exp-2 (BTB domain-containing protein)
- ZK616.1 (RRM domain-containing protein)
- ZK1320.13 (Purkinje cell protein 4-like protein 1)
- F49E12.10 (Fatty acid hydroxylase domain-containing protein)
- gnrr-2 (G-protein coupled receptors family 1 profile domain-containing protein)
- nlp-50 (Neuropeptide-Like Protein)
- pde-1 (Phosphodiesterase;putative 3',5'-cyclic phosphodiesterase pde-1)
- ins-18 (INSulin related)
- Y17D7B.10 (uncharacterized protein)
- nex-4 (Annexin)
- dyf-6 (Intraflagellar transport protein 46 homolog)
- nssp-51 (Neuropeptide-Like Protein)
- Y102A11A.9 (HALZ domain-containing protein;Lebercilin domain-containing protein)
- F49E12.8 (Protein phosphatase inhibitor 2)
- mks-2 (MecKel-Gruber Syndrome (MKS) homolog)
- mab-21 (Protein male abnormal 21)
- nssp-6 (FIP (Fungus-Induced Protein) Related)
- C27A2.8 (Protein sleepless)
- B0205.13 (NADH dehydrogenase)
- Y43F8C.11 (G_PROTEIN_RECEP_F1_2 domain-containing protein)
- ift-81 (Intraflagellar transport protein 81 homolog)
- arl-3 (ADP-ribosylation factor-like protein 3)
- shk-1 (Potassium voltage-gated channel protein shk-1)
- aexr-2 (G-protein coupled receptors family 1 profile domain-containing protein)
- cdkl-1 (Cyclin-dependent kinase-like 1;cyclin-dependent kinase)
- fmi-1 (Cadherin EGF LAG seven-pass G-type receptor fmi-1)

Genes expressed here: enriched, WBPaper00061651 (51):
- nlp-43 (Neuropeptide-Like Protein)
- C30F8.3 (Prion-like-(Q/N-rich)-domain-bearing protein)
- lntl-1 (LIN-24 (Twenty-four) Like)
- snt-4 (C2 domain-containing protein)
- Y41E3.7 (ACB domain-containing protein;GOLD domain-containing protein;Golgi resident protein GCP60)
- ssr-2 (Sperm-Specific family, class R)
- pghm-1 (putative peptidylglycine alpha-hydroxylating monooxygenase 1)
- glb-10 (Globin domain-containing protein)
- camt-1 (Calmodulin-binding transcription activator homolog 1)
- ldh-1 (L-lactate dehydrogenase)
- nlp-47 (Neuropeptide-Like Protein)
- sbt-1 (Neuroendocrine protein 7B2)
- del-8 (DEgenerin Like)
- cnb-1 (EF-hand domain-containing protein;Protein phosphatase 2B regulatory subunit cnb-1)
- msa-1 (uncharacterized protein)
- cysl-1 (Cysteine synthase 1)
- linc-7 (ncRNA)
- plc-1 (1-phosphatidylinositol 4,5-bisphosphate phosphodiesterase epsilon-1;Phosphoinositide phospholipase C)
- F17C11.4 (OB domain-containing protein)
- cab-1 (Protein cab-1)
- ZC443.4 (DUF659 domain-containing protein)
- guk-1 (guanylate kinase)
- F58F9.10 (pseudo)
- memo-1 (Protein MEMO1;Protein memo-1 homolog)
- pde-2 (putative 3',5'-cyclic phosphodiesterase pde-2)
- pgal-1 (putative peptidyl-alpha-hydroxyglycine alpha-amidating lyase pgal-1)
- pyp-1 (Inorganic pyrophosphatase 1)
- Y75B8A.44 (uncharacterized protein)
- glna-3 (Putative glutaminase 3)
- M01G12.9 (Decapping nuclease)
- Y71G10AR.4 (P3 protein)
- Y41C4A.17 (ncRNA)
- lact-1 (Beta-lactamase-related domain-containing protein)
- glb-20 (GLOBIN domain-containing protein)
- glb-1 (Globin-like protein)
- flp-7 (TPMQRSSMVRF-amide 2)
- C53C7.5 (pseudo)
- egl-21 (Carboxypeptidase E)
- flp-16 (GQTFVRF-amide)
- Y57G11C.36 (K Homology domain-containing protein)
- flp-5 (GAKFIRF-amide)
- E04F6.10 (uncharacterized protein)
- lap-2 (Putative aminopeptidase W07G4.4)
- ric-4 (Synaptosomal-associated protein)
- F02E11.7 (Citrate-sodium symporter;MFS transporter;SLC36A1)
- npr-17 (putative G-protein coupled receptor C06G4.5)
- daf-25 (Dauer abnormal formation protein 25)
- cogc-5 (Conserved oligomeric Golgi complex subunit 5)
- fbxa-24 (DUF38 domain-containing protein)
- nssp-37 (Neuropeptide-Like Protein)
- nlp-63 (Neuropeptide-Like Protein)

Genes expressed here: enriched, WBPaper00065841 (129):
wht-1 F54F12.1 ifta-1 C08D8.7 npr-44 M01H9.10 B0563.7 aex-4 del-2 best-22 frpr-3 nlp-1 F16C3.2 lron-14 bbs-2 T06G6.3 F40H6.6 frpr-6 ift-74 aex-5 F31B12.3 scd-2 F13E6.2 nphp-4 dyf-3
nssp-88 ten-1 twnk-1 wdr-60 T19D7.5 M03B6.1 srw-35 hot-3 snt-7 frpr-8 ZK669.5 kvs-3 C51E3.6 pcrg-1 mks-5 bbs-4 snb-2 F49E12.7 glb-17 tmem-107 T21C9.11 C43H6.6 F46F2.5 stg-1 nphp-2
tsp-5 mab-5 cal-1 osm-1 F57C9.6 dyf-18 M01H9.4 flp-4 F52H2.3 cpt-5 glb-24 glb-9 T20F5.6 C49A9.3 Y38H6C.24 tiam-1 hot-7 K02B7.3 slcr-46.1 ttll-11 R11F4.2 cil-7 ifta-2 vha-18 bbs-5
F16C3.3 bbs-1 flp-13 F11D11.13 nssp-78 linc-85 btb-17 anp-1 F22H10.6 nssp-3 F39E9.9 flp-3 mnm-2 mks-6 ift-139 nlp-46 F46G11.4 H16D19.5 tmem-231 tsp-4 sre-4 Y73B6A.1 npr-39 flp-19 flp-25
cutl-26 pgp-9 ptp-8 rpi-1 best-7 Y42A5A.1 flp-2 ceph-41 dyf-5 nlp-66 osm-12 kcnl-4 frpr-1 gtnt-40 T02G5.3 nekl-4 nlp-59 T19B4.5 bbs-8 tax-4 C39B10.1 ift-20 frpr-7 srb-15 C24A3.4
che-12 mapk-15 C33A12.4 srh-146

Further genes annotated to more specific terms (1):
egl-46

Structure: AQR
Neuron class of one sensory neuron, basal body; not part of a sensillum, projects into ring.
Identifier: WBbt:0003927
Parent terms: is a head neuron; is a ciliated neuron; is a nerve ring neuron; is a oxygen sensory neuron
Child terms with annotated genes: QR.ap nucleus (2)
